# Henoch-Schonlein Purpura Nephritis

Organism: Homo sapiens
Source: Harmonizome dataset DisGeNET Gene-Disease Associations
Set type: disease
Association: gene-disease associations curated from genetic association studies
Measurement: genetic association by data aggregation from genome-wide association and other genetic association studies

Genes (24):
IL10 ESR1 PAX2 IL1RN HAVCR1 ALB NPHS2 NR3C1 C1GALT1 MMP9 TFRC NOS3 CXCL8 TGFB1 CCL2 MIF ACE CD40 AGT CD40LG TNF IL1A IL1B CYP21A2

Link: https://www.disgenet.org/browser/0/1/0/C2721603
